# regulation of D-glucose import across plasma membrane

Organism: Homo sapiens
Source: Gene Ontology annotations
Aspect: biological process
Evidence codes: IEA electronic annotation; IMP mutant phenotype; ISS sequence or structural similarity; TAS traceable author statement

Any process that modulates the frequency, rate or extent of the import of the hexose monosaccharide glucose into a cell.

Genes annotated directly (6):
- APPL1 (adaptor protein, phosphotyrosine interacting with PH domain and leucine zipper 1): involved in, IMP PMID:17848569
- C1QTNF12 (C1q and TNF related 12): involved in, ISS; IEA
- PLA2G1B (phospholipase A2 group IB): involved in, ISS PMID:1918029
- PRKAG2 (protein kinase AMP-activated non-catalytic subunit gamma 2): involved in, TAS PMID:11827995
- RTN2 (reticulon 2): acts upstream of or within, ISS
- SLC25A27 (solute carrier family 25 member 27): involved in, IEA

Further genes annotated to more specific terms (44):
RAP1A, ARPP19, RHOQ, MIR143, PTPN11, SIRT6, GRB10, FGF21, ADIPOQ, TNF, SORBS1, CLTCL1, OSBPL8, PRKCI, SELENOS, INS, IGF1, CERS1, IRS1, POU4F2, ENPP1, CREBL2, FGF19, NFE2L2, OPN3,
MIR223, CAPN10, ITLN1, GSK3A, AKT2, PTH, MIR103A1, MIR107, PIK3R1, LEP, OCLN, PID1, ERFE, APPL2, CARTPT, IRS2, PEA15, AKT1, INSR

Identifier: GO:0046324
Synonyms: regulation of glucose import; regulation of glucose uptake
Parent terms: is a regulation of D-glucose transmembrane transport
Regulates: regulates D-glucose import across plasma membrane
Child terms with annotated genes: negative regulation of D-glucose import across plasma membrane (15); positive regulation of D-glucose import across plasma membrane (31)
